Ganglioside GT1c (d18:0/24:1(15Z))
Homo sapiens, Harmonizome dataset HMDB Metabolites of Enzymes

Link: http://www.hmdb.ca/metabolites/HMDB12003
Set type: metabolite
Association: protein-metabolite associations by manual literature curation
Measurement: association by literature curation

Genes (39):
PIGW, PIGU, GBGT1, GLTPD2, PIGQ, PLEKHA8, GBA2, CD1E, PIGN, PIGL, PIGK, B3GALT5, PIGB, PIGX, PIGY, PIGF, PIGH, CD1A, GM2A, PIGA, PIGZ, PIGP, CPTP, PIGC, B3GNT5,
NPC2, GLTP, CD1C, PIGM, PIGS, CD1B, CD1D, GPAA1, PIGG, PIGT, LBP, PIGV, PIGO, PLEKHA8P1
